Compound: PD183268
Species: Homo sapiens
Database: Probes & Drugs

Targets (4):
- ADRA2A (adrenoceptor alpha 2A): biochemical pActivity 6.34
- HTR2A (5-hydroxytryptamine receptor 2A): biochemical pActivity 7.66
- HTR2C (5-hydroxytryptamine receptor 2C): biochemical pActivity 7.32
- NISCH (nischarin): biochemical pActivity 5.43
